# CHID1

Organism: Homo sapiens
Source: miEAA, NPInter mature

microRNAs (10):
- hsa-miR-1972
- hsa-miR-3132
- hsa-miR-3151-5p
- hsa-miR-4269
- hsa-miR-4278
- hsa-miR-4288
- hsa-miR-431-3p
- hsa-miR-483-3p
- hsa-miR-513c-5p
- hsa-miR-514b-3p
